Organism: Homo sapiens
Source: Enrichr library CCLE Proteomics 2020
Set type: proteins with high abundance in a cell line or tissue by mass spectrometry
Resource: https://portals.broadinstitute.org/ccle

Genes (694):
AAGAB, ABL2, ACBD7, ADRM1, AGFG1, AKAP11, AKAP13, AKT1S1, ALDH8A1, ALDOA, ALMS1, ALPK3, ALX1, AMPH, ANAPC16, ANKRD40, ANKRD49, ANLN, AOAH, AOC1, APOA4, ARFGAP3, ARHGAP24, ARK2N, ARPIN,
ARSK, ASH1L, ASNSD1, ASPSCR1, ATF3, ATF4, ATG3, ATG5, ATP5PF, ATP6V1F, ATP7A, ATXN1, ATXN2, ATXN2L, ATXN7L1, AVEN, AZI2, BABAM1, BAD, BAG3, BANK1, BASP1, BCAR1, BCAS4, BCL3,
BCL7B, BDP1, BIN1, BIN3, BIRC2, BLOC1S2, BOD1, BORCS7, BORCS8, BPGM, BPIFB2, BRIP1, BRPF1, BSDC1, BTBD8, BTF3, C11orf68, C12orf57, C18orf32, C19orf25, C2CD2, CALD1, CALM2, CALML3, CALU,
CAMSAP1, CAMSAP2, CASKIN1, CASKIN2, CAST, CBR1, CBR3, CCDC102A, CCDC154, CCDC28A, CCDC43, CCDC50, CCDC57, CCDC71L, CCNB3, CCNH, CCP110, CCSER2, CD2BP2, CD44, CD99, CDC25C, CDC26, CDC34, CDC42,
CDC42EP1, CDC42EP4, CDCA7, CDH4, CDR2L, CEACAM7, CEP192, CEP43, CEP44, CFAP36, CFDP1, CHCHD5, CHMP1A, CHMP5, CIAO2B, CIAPIN1, CIC, CISD3, CKAP2L, CKAP4, CLASP1, CLEC16A, CLIC4, CLIP1, CLIP2,
CLOCK, CLTA, CLTB, CMC4, CNN2, CNOT4, COL6A3, COLEC12, COMMD6, COPRS, COPS8, CPAP, CPEB4, CREB3L2, CRH, CRK, CRMP1, CRTC1, CSF1, CTSS, CTTNBP2, CTTNBP2NL, CUEDC1, CUTA, CXCL8,
CYP3A4, CYTL1, DBNL, DCAF10, DCBLD1, DCLRE1B, DCTN2, DCTN6, DDR2, DIP2A, DKK3, DLX1, DNAH2, DNAJB2, DNAJC24, DNAL1, DNMBP, DOHH, DPY30, DPYSL3, DRAP1, DYNC1LI2, DYNC2I1, DYNLRB1, E2F4,
EEF1B2, EFHD2, EIF1, EIF3G, EIF3I, EIF4B, EIF4EBP1, EIF4G3, EIF4H, EIF5A, ELFN2, ELK4, ELOB, ELOC, ELOF1, EMC10, EMC8, EML1, ENAH, ENDOV, EPHA5, EPHA7, EPN1, EPS15L1, ERCC1,
ERCC6L, ERRFI1, ETAA1, FAM114A1, FAM117B, FAM168A, FAM193A, FAM221A, FAM222B, FAM53C, FBXO21, FCF1, FDX2, FGFRL1, FHL2, FKBP1A, FKBP7, FMNL3, FOSL1, FOSL2, FOXO3, FYRD1, G3BP1, GABPB2, GAS2L3,
GATA6, GATC, GATD1, GCSAML, GEN1, GGA3, GGNBP2, GLI2, GLI4, GNG10, GNG2, GORASP2, GPALPP1, GPATCH2, GPATCH8, GPRIN1, GSKIP, GTF2F1, GTF2F2, GTSE1, GUK1, HABP4, HAGH, HAUS8, HDIP1,
HEMK2, HEXB, HIBADH, HINT1, HIVEP1, HMGXB3, HOMER3, HOXB9, HOXC10, HOXC8, HPCA, HPCAL1, HPCAL4, HPD, HSBP1, HSPB1, HSPB6, HSPB8, HYPK, IDS, IFIH1, IFT20, IFT22, IFT27, IFT46,
IGFBP5, ILRUN, INO80D, IRGQ, ITGA5, ITSN1, JAK1, JAM2, JPT1, JUN, JUNB, KANK2, KAT2B, KATNAL1, KCMF1, KCTD17, KGD4, KIAA1191, KIZ, KLF10, KNG1, KRT17, KXD1, LAMA4, LARP4,
LASP1, LGALS1, LIAT1, LILRB4, LIPT1, LPL, LPP, LRRCC1, LRRFIP1, LSM12, LSM14A, LSM5, LURAP1L, LUZP1, LYPD1, MAB21L1, MAMDC2, MAP1A, MAP1B, MAP4, MAP7D1, MAP9, MARCKS, MAT2B, MAVS,
MBD4, MBNL2, MCRIP1, MDGA1, MED21, MED9, MEGF6, MEX3D, MIEN1, MILR1, MKRN1, MLST8, MMP1, MMP13, MMP16, MMP2, MMP3, MOCS2, MPL, MRPL34, MRPL41, MRTFA, MRTFB, MSI2, MSRB3,
MT1G, MT1X, MT2A, MTFR1L, MTMR10, MTPN, MTURN, MTUS1, MXRA7, MYCBP, MYL12A, MYL3, MYL6, MYL6B, MYL9, MYLK, MYO7A, MYPN, MZT1, NAA10, NACA, NACA4P, NACAD, NAP1L1, NAPG,
NAV1, NAV3, NCOA7, NCS1, NDUFA3, NDUFAF8, NDUFB1, NECAP2, NEFL, NENF, NEXN, NHS, NME1, NME2, NOL3, NPC1L1, NPM1, NR2C2AP, NR3C1, NRGN, NRP1, NUBP1, NUBP2, NUDCD2, NUDT9,
NUFIP2, NUP214, NUP62, NUTF2, OBSCN, OCC1, OGFOD2, OPTN, OSTM1, OTUD4, OVCA2, P4HTM, PABIR1, PALLD, PAWR, PAX3, PCDH10, PCDHB14, PCDHGA10, PCDHGA11, PCOLCE, PDAP1, PDCD2L, PDCD5, PDE5A,
PDGFD, PDLIM4, PDLIM5, PEA15, PER1, PEX19, PFDN1, PFDN4, PFDN5, PFDN6, PFN2, PGLS, PGRMC1, PHAX, PHLDB2, PIEZO2, PIGA, PIN1, PLCZ1, PLIN3, PLPPR3, PMM1, PMM2, POLK, PPDPF,
PPIA, PPP1R12A, PPP1R12C, PPP1R14B, PPP1R15A, PPP1R18, PPP1R2, PPP1R35, PPP1R3A, PPP1R9B, PPP2R3A, PPP2R3C, PPP3R1, PPP3R2, PRADC1, PRAM1, PRDX6, PRKCSH, PRKRIP1, PRMT2, PROCR, PRR11, PRRC2C, PRSS12, PRSS21,
PSMC4, PTGDS, PTMS, PTPN12, PTS, PUS10, PXDN, PXN, PYGO2, QKI, R3HCC1L, R3HDM1, R3HDM2, RAB11FIP5, RABEP2, RABGEF1, RAD23A, RAD23B, RAPGEF6, RAPH1, RBMS2, RC3H1, RC3H2, RCN1, RCN2,
RECQL5, REEP2, REPS2, RFLNB, RGL2, RGS3, RHAG, RHBDF2, RILPL1, RNASE1, RND3, RNF11, RNF126, RNF187, RNF7, RP9, RPLP1, RPLP2, RPS12, RPS21, RPS27A, RPS28, S100A3, S100A6, SAMD11,
SDF4, SELENOF, SERF1A, SETD7, SF3B5, SFMBT2, SGTA, SH2B1, SH3BGR, SH3BP2, SH3GL1, SH3RF1, SHROOM1, SIRPA, SKA2, SKA3, SKP1, SLAIN2, SLC14A1, SLC16A2, SLC4A7, SLITRK6, SMG9, SMTN, SNAP29,
SNAPIN, SNPH, SNRNP35, SNX12, SNX15, SNX16, SNX3, SOD1, SOD3, SORCS1, SP100, SPANXB1, SPRYD3, SQSTM1, SRA1, SRI, SRP19, ST7, STAM, STAM2, STARD13, STAU1, STIL, STRAP, STRN4,
STUB1, STX10, STXBP4, STYXL2, SUGP2, SUMO2, SYAP1, SYCP1, SYNC, SYNJ1, SYNJ2, SYNPO, SYTL2, TAB2, TAGLN3, TANC2, TANK, TBC1D10B, TBC1D8B, TBCEL, TBX3, TEF, TENT5A, TEPSIN, THSD1,
THY1, TICAM1, TIE1, TIMM8A, TIMP2, TMEM131, TMEM184C, TMEM263, TMEM51, TMOD3, TNFRSF10B, TNFRSF12A, TNNC2, TNRC6A, TNRC6B, TNRC6C, TNS3, TOLLIP, TOMM6, TOX2, TPM1, TPM3, TPM4, TPT1, TRAF4,
TRAFD1, TRAPPC8, TRHDE, TRIM47, TRIM63, TRIOBP, TRMO, TRMT112, TROAP, TRPC4AP, TSC22D1, TSEN15, TSLIG3C, TSSC4, TTC1, TUBGCP6, TXNDC15, UBAP1, UBAP2, UBE2B, UBE2H, UBE2I, UBE2M, UBE2Z, UBE3B,
UBFD1, UBL4A, UBQLN1, UBQLN2, UBXN6, UCHL3, UFD1, UFM1, URI1, URM1, VHL, VPS13B, VPS37A, VPS4A, WASHC2A, WASHC2C, WASHC3, WASL, WBP2, WBP4, WDR44, WIPF2, WNK3, WNK4, WTIP,
XYLT1, YBX1, YIF1B, ZBTB17, ZBTB21, ZBTB4, ZBTB7A, ZC2HC1A, ZCCHC24, ZFP36L1, ZGRF1, ZMYND19, ZNF385B, ZNF598, ZNF653, ZNF688, ZNG1B, ZPR1, ZYX

Gene set: SF295 CENTRAL NERVOUS SYSTEM TenPx23
